3-methylcrotonyl-CoA carboxylase 1 deficiency
Xenopus laevis, Alliance of Genome Resources disease annotations

A 3-Methylcrotonyl-CoA carboxylase deficiency that has material basis in homozygous or compound heterozygous mutation in the gene encoding the alpha subunit of 3-methylcrotonyl-CoA carboxylase on chromosome 3q27.

Identifier: DOID:0080579
Synonyms: 3 alpha methylcrotonylglycinuria 1; 3-Methylcrotonylglycinuria I; MCC1D; MCC1 deficiency; MCCD Type 1; methylcrotonoyl-CoA carboxylase 1 deficiency
Parent terms: is a 3-methylcrotonyl-CoA carboxylase deficiency
Evidence codes: IEA electronic annotation

Associated genes (1):
- mccc1.S (methylcrotonoyl-CoA carboxylase 1 S homeolog): implicated via orthology, IEA based on MCCC1 (Hsa)
